Organism: Caenorhabditis elegans
Source: WormBase phenotype annotations

Genes whose perturbation gives this phenotype (2):
- egl-4 (cGMP-dependent protein kinase;cGMP-dependent protein kinase egl-4): (allele) WBPaper00043948
- inx-12 (Innexin-12): (RNAi) WBPaper00042394

Further genes annotated to more specific terms (7):
unc-36 stim-1 mir-240 spv-1 vav-1 mir-786 mir-8203

Phenotype: calcium mediated signaling variant
Any variation in the series of molecular signals in which a cell or tissue uses calcium ions to convert a signal into a response, compared to control.
Identifier: WBPhenotype:0002170
Parent terms: is a cell physiology phenotype
Child terms with annotated genes: calcium channel modulator response variant (1); calcium signaling in pharynx variant (1); intestinal calcium signaling variant (4); calcium signaling in spermatheca variant (1)
